Organism: Homo sapiens
Source: Enrichr library Rare Diseases GeneRIF ARCHS4 Predictions
Set type: genes associated with a disease
Resource: https://www.ncbi.nlm.nih.gov/gene/about-generif

Genes (200):
ABTB1, ADAM8, ADCY7, ADGRE2, ADGRE5, AKNA, ALOX5, ANXA11, AOAH, AP5B1, APBB1IP, APOBR, AQP9, ARAP1, ARHGAP25, ARHGAP27, ARHGAP30, ARHGAP4, ARHGAP45, ARHGAP9, ARHGEF1, ARRB2, BCL3, C5AR1, CCDC88B,
CCR1, CD4, CD53, CDC42SE1, CFP, CHST11, CORO1A, CSF2RB, CSK, CTDSP1, CTSS, CYBA, CYTH1, CYTH4, DHX58, DOCK2, DOCK8, DOK3, DPEP2, EFHD2, EHBP1L1, EHD1, ELF4, ELL, EMILIN2,
EVI2B, FERMT3, FGR, FMNL1, FPR1, GBP2, GLIPR2, GMIP, GNAI2, GPSM3, GRK2, HCK, HCLS1, HK3, HLA-A, HLA-B, HLA-C, HLA-E, ICAM3, IL10RA, IL17RA, IL4R, IL6R, IRF1, IRF9,
ITGAM, ITGAX, JAK3, KLF13, LAPTM5, LCP1, LCP2, LGALS9, LILRA6, LILRB2, LILRB3, LITAF, LRCH4, LRP10, LRRC25, LSP1, LYN, MAN2B1, MAPKAPK2, MGAT1, MOB3A, MPEG1, MVP, MX2, MYD88,
MYO1F, MYO1G, MYO9B, NADK, NBEAL2, NCF1, NCF1B, NCF1C, NCF2, NCF4, NCKAP1L, NFAM1, NFKB1, NFKB2, NINJ1, NLRC5, NOD2, OGFR, OSCAR, P2RY13, PARP10, PARP12, PARVG, PIK3AP1, PIK3CD,
PIK3R5, PILRA, PLCB2, PLEKHO1, PLEKHO2, PPM1M, PPP1R18, PRKCD, PSD4, PSTPIP1, PTAFR, PTK2B, PTPN6, PTPRE, R3HDM4, RAC2, RAPGEF1, RASAL3, RASSF5, RELB, RELT, RHOG, RIN3, RNF149, RNF19B,
RPS6KA1, SBNO2, SECTM1, SELPLG, SH3BP1, SHKBP1, SIGLEC5, SIGLEC9, SIPA1, SIRPA, SIRPB1, SLC15A3, SLC43A2, SMAP2, SPI1, SQOR, STAT6, STK40, STX11, STXBP2, SUN2, TAGAP, TAP1, TBXAS1, TCIRG1,
TEP1, TGFB1, THEMIS2, TLN1, TLR2, TLR4, TLR8, TMEM127, TNFAIP2, TNFRSF14, TNFRSF1B, TNIP1, TRAF1, TRIM25, TYK2, TYMP, UNC13D, UNC93B1, VASP, VAV1, VSIR, WAS, WIPF1, ZC3H12A, ZDHHC18

Gene list: Hypereosinophilic syndrome
